# phosphofructokinase activity

Organism: Canis lupus familiaris
Source: Gene Ontology annotations
Aspect: molecular function
Evidence codes: IEA electronic annotation

Catalysis of the transfer of a phosphate group, usually from ATP, to a phosphofructose substrate molecule.

Genes annotated directly (1):
- PFKM (phosphofructokinase, muscle): enables, IEA

Further genes annotated to more specific terms (7):
- A0A8I3PH64
- PFKFB1 (6-phosphofructo-2-kinase/fructose-2,6-biphosphatase 1)
- PFKFB2 (6-phosphofructo-2-kinase/fructose-2,6-biphosphatase 2)
- PFKFB3 (6-phosphofructo-2-kinase/fructose-2,6-biphosphatase 3)
- PFKFB4 (6-phosphofructo-2-kinase/fructose-2,6-biphosphatase 4)
- PFKL (phosphofructokinase, liver type)
- PFKP (phosphofructokinase, platelet)

Identifier: GO:0008443
Parent terms: is a phosphotransferase activity, alcohol group as acceptor; is a carbohydrate kinase activity
Child terms with annotated genes: 6-phosphofructokinase activity (4); 6-phosphofructo-2-kinase activity (4)
